GO term: acylglycerol homeostasis
Species: Drosophila melanogaster
Database: Gene Ontology annotations
Description: Any process involved in the maintenance of an internal steady state of acylglycerol within an organism or cell.
Identifier: GO:0055090
Synonyms: glyceride homeostasis
Parent terms: is a lipid homeostasis
Child terms with annotated genes: triglyceride homeostasis (31)
Aspect: biological process
Evidence codes: IMP mutant phenotype

Genes annotated directly (1):
- CYLD (Cylindromatosis): involved in, IMP PMID:17553907

Further genes annotated to more specific terms (31):
- AdipoR (Adiponectin receptor)
- AkhR (Adipokinetic hormone receptor)
- bmm (brummer)
- CPT2 (Carnitine palmitoyltransferase 2)
- cue (cueball)
- Dark (Death-associated APAF1-related killer)
- Desat1 (Desaturase 1)
- FASN1 (Fatty acid synthase 1)
- Fatp1 (Fatty acid transport protein 1)
- fbl (fumble)
- Gnmt (Glycine N-methyltransferase)
- hep (hemipterous)
- hll (heimdall)
- hppy (happyhour)
- Hr96 (Hormone receptor-like in 96)
- Ilp2 (Insulin-like peptide 2)
- InR (Insulin-like receptor)
- iPLA2-VIA (calcium-independent phospholipase A2 VIA)
- ktub (king tubby)
- Lnk (Lnk)
- Lst (Limostatin)
- Lztr1 (Leucine zipper like transcription regulator 1)
- mag (magro)
- Mondo (mondo)
- NLaz (Neural Lazarillo)
- PK1-R (Pyrokinin 1 receptor)
- Ppat-Dpck (Bifunctional Phosphopantetheine adenylyltransferase - Dephospho-CoA kinase)
- Ppcs (Phosphopantothenoylcysteine synthetase)
- snz (snazarus)
- Torsin (torsin)
- wrd (well-rounded)
